Set: CYCLOVALONE
Species: Homo sapiens
Database: Harmonizome dataset DGIdb Drug Targets 2026
Link: https://dgidb.org/results?searchType=drug&searchTerms=CYCLOVALONE
Set type: drug
Association: protein-drug associations by data aggregation and curation
Measurement: association by data aggregation

Genes (7):
NOD2 ATXN2 IDH1 KDM4A GMNN VDR EHMT2
